Organism: Mus musculus
Source: Rat Genome Database disease ontology annotations
Evidence codes: IAGP association of genotype and phenotype; ISO sequence orthology

Genes annotated directly (1):
- Abca4 (ATP-binding cassette, sub-family A member 4): IAGP from MouseDO; ISO from CTD; ISO from OMIM; 2 more

Disease: retinitis pigmentosa 19
A retinitis pigmentosa that has material basis in mutation in the ABCA4 gene on chromosome 1p22.
Identifier: DOID:0110354
Synonyms: RP19
Parent terms: is a autosomal recessive disease; is a retinitis pigmentosa
